# ZNF599 (zinc finger protein 599)

Organism: Homo sapiens
Source: ChEA3 tissue library, prostate
Content: genes co-expressed with the factor in samples of this tissue

Co-expressed genes (300):
LRTOMT, ZNF273, FAM221B, CTC-454I21.3, AL354828.1, MTCO1P25, FAAP24, STOML1, NQO2, PRR23C, PRR19, ZNF788P, ZNF567, GRK4, PIGM, ABHD1, DDX25, KCTD19, RP11-804M7.1, DNAJC5B, PPIL6, ODAPH, PECR, RP11-1016B18.1, ZNF766,
RP11-354K4.1, SLC36A2, ZNF90P3, STMND1, SLC25A48, CFAP92, MTND4P30, ZNF556, MRPL48, NR1I3, SPATA31A7, SVOP, DNAJC30, KRT42P, PSMD10P2, CSTL1, HOATZ, SUN3, SLC49A3, PURA, AC111200.2, TRUB2, ZNF90, ZDHHC24, RPL5P24,
CCL15, ZNF791, AC008686.1, PSPN, RP11-390M11.1, MESD, NEK5, DPP6, POLR3K, PIGX, ANKRD16, ZNF257, SNRNP35, RPL12P27, AC004953.1, YWHAEP1, SNRNP48, CHST5, CTC-479C5.12, ZNF674, RP1-296G17.3, SGK3, ZNF829, RPL5P12, SLA2,
RPS11P6, SRPK2P1, COA8, MIXL1, FAM227B, RSU1P2, RP11-315D16.2, RP11-345J4.5, AC013474.4, SIX3, MGC2752, FOXP3, RP11-130L8.3, ZNF396, UBE2D4, CNDP1, DEGS2, RPL23AP57, PTGDR2, TERB1, BRICD5, ARID3A, ZFP82, PHKG1, SIL1,
RP11-23E10.4, MGMT, CMB9-22P13.1, RMND5B, RP11-10G12.2, ZNF20, RPF2, RP11-36C20.1, QTGAL, MIEN1, RPL13AP3, DLEC1, TTC36, RSPH9, ST13P2, RP11-290O12.1, PPP1R27, SMDT1, SPDYE7P, CTD-2026D20.3, OR7E14P, FAM124A, RPL13AP6, DUSP28, SPRYD4,
GALNT9, SHC1P2, HMGB1P1, KLLN, NLRP8, SPINK9, DBIL5P, RPL21P122, DGCR6, THOC2, FGF22, RP11-542C16.2, DND1, SLC28A2, B3GNT4, RP11-480O10.2, BNIP3P1, GUSBP5, RP11-734E19.1, AIPL1, TMEM239, SFXN2, POLD4, DHRS7B, RP4-785G19.2,
VPS35L, FOXH1, RPL5P9, ST13P15, GEMIN6, CYP2B6, RPL12P12, RPL23AP38, RP11-692M12.5, IFT22, TBCAP2, DNAJC17, RRP8, RP11-90O23.1, CRIPTO, CRLF2, RP11-24B13.2, SLC60A2P1, ANKRD20A17P, THTPA, TM7SF2, ITFG2, NPM1P4, TEKT3, B3GAT2,
DNAAF1, RP11-434D2.9, YBX1P1, LYPD4, CTC-484M2.1, CCNB3P1, FRG1FP, NPB, AMD1P4, MAGIX, PRKN, ERCC4, LIN52, RP11-259G18.1, RP11-44D5.1, C5orf63, ANKRD19P, DNASE2, LL0XNC01-131B10.2, POU6F2, TBCAP3, RP11-234N17.1, ST13P3, ZNF414, FAM133DP,
TRAPPC5, SH2D7, POLR1G, SRL, ADAM29, GSTZ1, ZNF385C, ARHGAP19-SLIT1, SLC46A1, GP1BB, SERPINB10, METRN, ADI1, RUNDC1, RP5-928E24.4, ZNF570, ZNF157, RP11-48B14.1, CABP7, CCDC34, NKAP, LIPC, GABBR2, PAICSP1, OR8B6P,
SPRY3, SLC2A11, TRIM72, FUT2BP, CCDC74BP1, RP11-983G14.3, AC136289.1, LDHBP1, TYW2, SLC13A1, AC091492.2, RNASEK-C17orf49, HMGB1P5, RP11-93O17.2, GBP1P1, FUZ, RP11-356M20.2, GS1-309P15.4, RP11-744K17.8, PTRH1, PHACTR1, TIMM50, RPL23AP31, CTU1, MMAB,
RP11-691N7.6, GINS2, RPS8P10, BCDIN3D, RPGRIP1, GDF11, ETFBKMT, IFT122, P2RY11, SHCBP1L, RPL12P42, RP11-791G16.2, ZNF566, HMGN1P38, MAPDA, FAM78A, KBTBD6, PCDHB1, SWSAP1, SCYL3, TEX11, KRTAP5-4, MYLK4, PLEKHA3, NAP1L6P,
EMILIN3, TSPY3, NSRP1, PTGIR, GGTA2P, BRD7P2, FGFBP3, C2orf81, LSMEM2, ZG16, GCDH, GAGE1, MTFMT, CHCHD5, CDHR4, LIPT2, CCL22, BAIAP3, AC009967.3, JMJD8, KRTAP9-6, RP11-113I24.1, ECE2, PIPSL, STAG3L4
